GO term: nucleosomal DNA binding
Species: Xenopus tropicalis
Database: Gene Ontology annotations
Description: Binding to the DNA portion of a nucleosome.
Identifier: GO:0031492
Parent terms: is a chromatin DNA binding; is a nucleosome binding
Aspect: molecular function
Evidence codes: IBA biological aspect of ancestor; IEA electronic annotation

Genes annotated directly (6):
- h3c13 (H3 clustered histone 13): enables, IBA
- hmgn1 (high mobility group nucleosome binding domain 1): enables, IEA
- hmgn2 (high mobility group nucleosomal binding domain 2): enables, IEA
- hmgn3 (high mobility group nucleosomal binding domain 3): enables, IEA
- TGas081o10.1: enables, IBA
- TGas113e22.1: enables, IBA
